hypogonadotropic hypogonadism 5 with or without anosmia
Rattus norvegicus, Rat Genome Database disease ontology annotations

A hypogonadotropic hypogonadism that is characterized by autosomal dominant inheritance and has material basis in heterozygous mutation in the CHD7 gene on chromosome 8q12.

Identifier: DOID:0090084
Synonyms: HH5
Parent terms: is a autosomal dominant disease; is a hypogonadotropic hypogonadism
Evidence codes: ISO sequence orthology

Genes annotated directly (2):
- Chd7 (chromodomain helicase DNA binding protein 7): ISO from OMIM; ISO from ClinVar PMID:16155193
- Sema3e (semaphorin 3E): ISO from ClinVar PMID:25741868
